positive regulation of cytoplasmic translation
Arabidopsis thaliana, Gene Ontology annotations

Any process that activates or increases the frequency, rate or extent of cytoplasmic translation.

Identifier: GO:2000767
Parent terms: is a positive regulation of translation; is a regulation of cytoplasmic translation
Regulates: positively regulates cytoplasmic translation
Aspect: biological process
Evidence codes: IBA biological aspect of ancestor

Genes annotated directly (1):
- AT5G20220 (zinc knuckle (CCHC-type) family protein): involved in, IBA
